cel-miR-1820
Caenorhabditis elegans, TargetScan Worm 6.2

Method: predicted from conserved seed matches in 3' UTRs; 8mer sites are usually the strongest, then 7mer-m8 and 7mer-A1

Predicted targets with a conserved site (184):
acc-1, acp-1, acs-22, acy-4, adt-1, aho-3, ajm-1, alg-1, anat-1, arl-8, arrd-25, atf-7, atrn-1, C01H6.4, C18B12.4, C37H5.13, C46F11.6, C52D10.1, ccch-1, cct-6, ceh-18, ceh-31, chpf-1, csk-1, ctr-9,
cysl-1, D2096.11, daf-16, ddi-1, ddr-1, dgn-1, dhhc-10, djr-1.2, dmd-6, dnj-20, dpy-31, drap-1, dsl-7, eas-1, eat-16, eat-20, edc-3, egl-10, egl-44, ercc-1, ets-4, F09G2.2, F11G11.5, F18C5.5, F18E9.4,
F20C5.7, F25G6.8, F26F12.3, F32B5.6, F32D8.15, F35H12.6, F42E11.3, F49E10.2, F55G1.1, F55G1.15, F58B4.6, F59F4.3, famk-1, flcn-1, fozi-1, frpr-12, gcy-31, gei-13, gex-2, gpla-1, grd-1, grk-1, gsp-2, gst-30, GTP-binding,
H01A20.2, H37A05.2, hda-4, hrpa-2, hrpf-2, htrl-1, ifet-1, inx-3, irg-7, jamp-1, K05F1.6, K09E9.1, K09F5.6, K10C3.4, kin-1, kin-20, larp-5, ldb-1, lec-3, lep-5, lit-1, lmd-1, M02D8.5, M60.6, mbl-1,
mex-5, mex-6, mrck-1, msa-1, nac-3, nbs-1, ncs-1, nhr-1, nhr-125, nhr-227, nhr-31, nkb-3, nmy-1, npr-28, odr-2, orc-2, osm-10, pak-2, par-1, par-6, pat-12, pde-2, phac-1, pkc-1, pqn-67,
R01H2.7, R05D11.9, R05H10.3, R07E3.7, rab-14, rap-1, rgs-6, riok-1, rol-8, rpl-9, rsbp-1, sacm-1L, scpl-1, seu-1, slc-17.5, slc-25A21, slcr-46.2, spd-1, spe-49, sssh-1, sto-2, suco-1, sulp-4, svh-2, T01G1.2,
T02E9.5, T05C12.8, T14G11.1, T16G1.2, T23B5.3, T26C5.2, tgs-1, tli-1, tmbi-4, tmem-258, tnt-3, top-1, twk-14, twk-25, twnk-1, ubr-1, unc-115, unc-9, valv-1, ver-3, W03F8.4, wrt-10, Y42H9AR.4, Y55F3BR.2, Y57G11C.33,
Y62H9A.15, YER141W, ZC404.1, zer-1, ZK470.6, ZK632.10, ZK643.5, ZK822.1, ZK863.8
